# magnesium ion transmembrane transporter activity

Organism: Saccharomyces cerevisiae S288C
Source: Gene Ontology annotations
Aspect: molecular function
Evidence codes: IBA biological aspect of ancestor; IDA direct assay; IEA electronic annotation; IMP mutant phenotype

Enables the transfer of magnesium (Mg) ions from one side of a membrane to the other.

Genes annotated directly (6):
- ALR1 (Mg(2+) transporter ALR1): enables, IEA; IBA
- ALR2 (putative Mg(2+) transporter ALR2): enables, IEA; IBA
- MFM1 (Mfm1p): enables, IMP PMID:11254124; IBA; IEA
- MRS2 (Mrs2p): enables, IMP PMID:10400670; IDA PMID:12628916; IBA; IEA
- MME1 (Mme1p): enables, IDA PMID:25585246; IBA
- MNR2 (putative Mg(2+) transporter MNR2): enables, IEA; IBA

Identifier: GO:0015095
Parent terms: is a metal ion transmembrane transporter activity
